Organism: Aspergillus nidulans FGSC A4
Source: Gene Ontology annotations
Aspect: biological process
Evidence codes: IBA biological aspect of ancestor

Genes annotated directly (2):
- ANIA_01944 (zinc knuckle domain protein): involved in, IBA
- ANIA_05001 (uncharacterized protein): involved in, IBA

GO term: nuclear polyadenylation-dependent snRNA catabolic process
The chemical reactions and pathways occurring in the nucleus and resulting in the breakdown of a small nuclear RNA (snRNA) molecule, initiated by the enzymatic addition of a sequence of adenylyl residues (polyadenylation) at the 3' end the target snRNA.
Identifier: GO:0071037
Parent terms: is a snRNA catabolic process; is a nuclear RNA surveillance
